GO term: cuprous ion binding
Species: Mus musculus
Database: Gene Ontology annotations
Description: Binding to a cuprous ion, copper(1+).
Identifier: GO:1903136
Synonyms: copper(1+) binding; Cu(+) binding; Cu(I) binding
Parent terms: is a copper ion binding
Aspect: molecular function
Evidence codes: IBA biological aspect of ancestor; IEA electronic annotation; ISO sequence orthology; ISS sequence or structural similarity

Genes annotated directly (5):
- Atp7a (ATPase, copper transporting, alpha polypeptide): enables, ISS; IEA; ISO
- Muc2 (mucin 2): enables, ISS; ISO
- Snca (synuclein, alpha): enables, IBA; ISO
- Sncb (synuclein, beta): enables, IBA; IEA; ISO
- Sncg (synuclein, gamma): enables, IBA

Genes annotated directly: enables, IEA; ISO (4):
- Atox1 (antioxidant 1 copper chaperone)
- Prnp (prion protein)
- Cox17 (cytochrome c oxidase assembly protein 17, copper chaperone)
- Park7 (Parkinson disease (autosomal recessive, early onset) 7)
